Organism: Homo sapiens
Source: miEAA, NPInter mature

microRNAs (11):
- hsa-miR-129-5p
- hsa-miR-133b
- hsa-miR-15b-5p
- hsa-miR-16-1-3p
- hsa-miR-195-3p
- hsa-miR-424-5p
- hsa-miR-425-5p
- hsa-miR-431-5p
- hsa-miR-497-3p
- hsa-miR-503-3p
- hsa-miR-760

microRNA set: COMMD1
